# SNRNP35

Organism: Homo sapiens
Source: miEAA, miRTarBase mature

microRNAs (17):
hsa-miR-6807-5p hsa-miR-650 hsa-miR-1827 hsa-miR-582-5p hsa-miR-4695-5p hsa-miR-101-3p hsa-miR-2467-3p hsa-miR-655-5p hsa-miR-6840-3p hsa-miR-1-3p hsa-miR-186-5p hsa-miR-1910-3p hsa-miR-3612 hsa-miR-665 hsa-miR-6511a-5p hsa-miR-2681-5p hsa-miR-4257
